Organism: Homo sapiens
Source: Harmonizome
Biomolecular interactions between metabolites and proteins curated from experimental studies

Dihydroxyacetone: TKFC
5-Phosphoribosylamine: GART, PPAT
11beta,17alpha,21-Trihydroxy-5beta-pregnane-3,20-dione: AKR1C4, AKR1D1
1-Acyl-sn-glycero-3-phosphoserine: LPCAT3, MBOAT1, MBOAT2
6-Thioxanthine 5'-monophosphate: GMPS
  An organic molecule that has formula C10H13N4O8PS. (Chemical Entities of Biological Interest Ontology, CHEBI_80612)
N6-(1,2-Dicarboxyethyl)-AMP: ADSL, ADSS1, ADSS2
19S-HETE: CYP2C19, CYP2E1, CYP2J2, CYP2U1, CYP4F8
Trehalose: TREH
Acylglycerone phosphate: AGPS, GNPAT
3-Methoxy-4-hydroxyphenylglycolaldehyde: ALDH3A1, MAOA, MAOB
  A glycolaldehyde that has formula C9H10O4. (Chemical Entities of Biological Interest Ontology, CHEBI_27932)
(4Z,7Z,10Z,13Z,16Z,19Z)-Docosahexaenoyl-CoA: ACAA1, SCP2
20-Hydroxy LTB4: CYP4F2, CYP4F3
Xanthine: HPRT1, PNP, SLC25A16, SORD
  A purine nucleobase found in humans and other organisms. (Chemical Entities of Biological Interest Ontology, CHEBI_15318)
Heme: COX10, FECH, HMOX1, HMOX2
  A heme is any tetrapyrrolic chelate of iron. (Chemical Entities of Biological Interest Ontology, CHEBI_30413)
Kynurenine: AADAT, AFMID, KMO, KYAT1, KYAT3, KYNU
Vitamin D3: CYP2R1
11beta-Hydroxyprogesterone: CYP11B1, CYP11B2, CYP17A1, CYP21A2
3-Methylbutanoyl-CoA: ACADM, DBT, IVD
Pipecolic acid: PIPOX
  A piperidinemonocarboxylic acid in which the carboxy group is located at position C-2. (Chemical Entities of Biological Interest Ontology, CHEBI_17964)
Folic acid: DHFR, DHFR2
  An N-acyl-amino acid that is a form of the water-soluble vitamin B9. Its biologically active forms (tetrahydrofolate and others) are essential for nucleotide biosynthesis and homocysteine remethylation. (Chemical Entities of Biological Interest Ontology, CHEBI_27470)
Betaine: ALDH7A1, BHMT
Sulfatide: ARSA, GAL3ST1
Taurochenodeoxycholic acid: BAAT
  A bile acid taurine conjugate of chenodeoxycholic acid. (Chemical Entities of Biological Interest Ontology, CHEBI_16525)
Glycochenodeoxycholic acid: BAAT
  A bile acid glycine conjugate having 3alpha,7alpha-dihydroxy-5beta-cholan-24-oyl as the bile acid component. (Chemical Entities of Biological Interest Ontology, CHEBI_36274)
D-Glutamic acid: GLS, GLS2
  An optically active form of glutamic acid having D-configuration. (Chemical Entities of Biological Interest Ontology, CHEBI_15966)
alpha-D-Glucose 1,6-bisphosphate: PGM2L1
  A D-glucose 1,6-bisphosphate in which both phosphate groups are monophosphates. (Chemical Entities of Biological Interest Ontology, CHEBI_18148)
N-Formyl-aspartic acid: ASPA
Ceramide 1-phosphate: CERK, PLPP1, PLPP2, PLPP3, SGPP1, SGPP2
  A ceramide phosphate compound having the phosphate group in the 1-position and an unspecified acyl group atached to the nitrogen atom. (Chemical Entities of Biological Interest Ontology, CHEBI_16197)
PGE2: CBR1, CBR3, PTGES, PTGES3
Phosphoserine: PSAT1, PSPH

Collection: MW Enzyme Metabolite Associations
